Organism: Homo sapiens
Source: MSigDB 2026.2.Hs, GO biological process

Members (5):
- FGF1 (fibroblast growth factor 1)
- KIF26B (kinesin family member 26B)
- SALL1 (spalt like transcription factor 1)
- SIX1 (SIX homeobox 1)
- SIX4 (SIX homeobox 4)

Gene set: GOBP_URETERIC_BUD_ELONGATION
ureteric bud elongation
Exact source: GO:0060677
